extrapulmonary tuberculosis
Rattus norvegicus, Rat Genome Database disease ontology annotations

A tuberculosis that occurs at body sites other than the lung.

Identifier: DOID:0050598
Parent terms: is a tuberculosis
Child terms with annotated genes: pleural tuberculosis (12); central nervous system tuberculosis (2); skeletal tuberculosis (1); urogenital tuberculosis (1)
Evidence codes: ISO sequence orthology

Genes annotated directly (3):
- Cd209d (CD209d molecule): susceptibility, ISO PMID:24874302
- Clec4m (C-type lectin domain family 4 member M): susceptibility, ISO PMID:24874302
- Ereg (epiregulin): susceptibility, ISO PMID:30634928

Further genes annotated to more specific terms (15):
- Ccl22 (C-C motif chemokine ligand 22)
- Il1rn (interleukin 1 receptor antagonist)
- Foxp3 (forkhead box P3)
- Ccr5 (C-C motif chemokine receptor 5)
- Il1b (interleukin 1 beta)
- Mmp9 (matrix metallopeptidase 9)
- Tnf (tumor necrosis factor)
- RT1-Ba (RT1 class II, locus Ba)
- Ada (adenosine deaminase)
- Tnc (tenascin C)
- Il4r (interleukin 4 receptor)
- Ccr2 (C-C motif chemokine receptor 2)
- Tlr4 (toll-like receptor 4)
- Il33 (interleukin 33)
- Il27 (interleukin 27)
